Organism: Drosophila melanogaster
Source: FlyEnrichr library GO Biological Process 2018
Set type: genes annotated to a Gene Ontology biological process

Genes (23):
Galphaq, FMRFa, Syt1, Nrx-1, slo, Dysb, Syp, Alk, Csp, egr, Plc21C, Dcp-1, dysc, Tomosyn, GluRIIA, spas, comt, jeb, VGlut, Fmr1, wgn, CASK, Ank2

Gene list: regulation of neuromuscular synaptic transmission (GO:1900073)
